microtubule cytoskeleton (GO:0015630)
Caenorhabditis elegans, WormEnrichr library GO Cellular Component GeneRIF Predicted zscore

Set type: genes predicted for the term from their co-expression with genes already linked to it

Genes (200):
ama-1, ani-1, apc-17, apr-1, arid-1, athp-1, atm-1, attf-3, B0511.12, bltp-2, bris-1, C32D5.10, C50F2.2, cam-1, cbp-1, cdh-4, ceh-44, chd-7, cip-2A, citk-1, citk-2, cls-3, cmtr-1, cnk-1, cnt-2,
coh-1, cpsf-1, crml-1, csk-1, daf-1, daf-2, dcap-2, depd-5, dgk-4, dhhc-8, dip-2, dock-11, dpy-21, dpy-28, eel-1, egl-27, emb-5, evl-14, F12F6.1, F41H10.3, F54B3.1, F56C9.10, fnip-2, gcn-2, gei-8,
gex-3, glp-1, gon-4, gsox-1, hcp-1, hecd-1, him-1, hmp-2, hpo-11, hrpu-1, hum-2, icp-1, ints-2, isw-1, jmjd-2, kin-4, klp-19, lat-1, let-363, let-526, let-711, let-765, lex-1, lin-13, lin-36,
lin-5, lst-6, M03C11.3, M04F3.5, maco-1, magi-1, magu-1, mask-1, mcd-1, mel-28, mep-1, met-2, mig-38, morc-1, mrck-1, mtm-3, nhl-2, nlr-1, nmy-2, npp-10, npp-14, npp-21, npp-3, npp-6, nurf-1,
par-3, par-4, phf-10, phkb-1, picd-1, pis-1, plx-1, plx-2, pole-1, ppm-1.D, pqe-1, pqn-20, pqn-41, pqn-59, pqn-65, pqn-87, prp-8, ptp-3, rbc-2, rbr-2, rga-4, rgr-1, rig-4, rin-1, rpi-2,
rrf-3, sam-10, sas-1, sax-2, sax-7, scc-1, scc-2, scc-3, sdc-3, sel-2, set-16, set-9, sftb-1, sin-3, sinh-1, sma-1, smc-3, smc-4, smk-1, snf-6, snrp-200, soap-1, sop-3, spc-1, spt-5,
src-1, srgp-1, ssl-1, sumv-1, sup-17, sur-2, T04C9.1, T24B8.7, taf-1, taf-2, taf-6.2, tcer-1, ten-1, tftc-1, tim-1, tlk-1, tmem-131, tol-1, top-2, tra-2, trpp-9, trr-1, tsct-2, ubr-5, unc-16,
unc-26, unc-34, unc-40, unc-71, vab-1, vps-15, vps-50, W04A8.6, wdfy-3, wnk-1, wve-1, xpo-1, Y38C1BA.1, Y39G10AR.11, Y48G1C.8, Y50D7A.8, Y53F4B.9, Y71G12B.13, Y75B8A.13, Y77E11A.7, Y79H2A.3, zfp-1, ZK688.5, zoo-1, zyg-9
